# quinol-cytochrome-c reductase activity

Organism: Arabidopsis thaliana
Source: Gene Ontology annotations
Aspect: molecular function
Evidence codes: IBA biological aspect of ancestor; IEA electronic annotation; ISS sequence or structural similarity

Enables the transfer of a solute or solutes from one side of a membrane to the other according to the reaction: a quinol + 2 Fe(III)-cytochrome c = a quinone + 2 Fe(II)-cytochrome c + 2 H+(out).

Genes annotated directly (6):
- AT2G07727 (cytochrome b): contributes to, IBA | enables, IEA
- AT3G27240 (Cytochrome C1 family): enables, IBA
- MT-CYB: contributes to, IBA | enables, IEA
- AT5G13440 (Ubiquinol-cytochrome C reductase iron-sulfur subunit): enables, IEA; ISS
- AT5G40810 (Cytochrome C1 family): enables, IBA
- AT5G13430 (Ubiquinol-cytochrome C reductase iron-sulfur subunit): enables, IEA; ISS

Identifier: GO:0008121
Parent terms: is a electron transfer activity; is a proton transmembrane transporter activity; is a oxidoreduction-driven active transmembrane transporter activity; is a oxidoreductase activity, acting on diphenols and related substances as donors; is a active monoatomic ion transmembrane transporter activity
